# U1 snRNA binding

Organism: Xenopus laevis
Source: Gene Ontology annotations
Aspect: molecular function
Evidence codes: IEA electronic annotation; ISS sequence or structural similarity

Binding to a U1 small nuclear RNA (U1 snRNA).

Genes annotated directly (4):
- snrnp70.L (small nuclear ribonucleoprotein, U1 70kDa subunit L homeolog): enables, IEA; ISS
- snrpa.S (small nuclear ribonucleoprotein polypeptide A S homeolog): enables, ISS
- snrpc.S (small nuclear ribonucleoprotein polypeptide C S homeolog): enables, IEA
- snrnp70.S (small nuclear ribonucleoprotein, U1 70kDa subunit S homeolog): enables, IEA

Identifier: GO:0030619
Parent terms: is a snRNA binding
